# DPM2

Organism: Homo sapiens
Source: miEAA, NPInter mature

microRNAs (12):
hsa-miR-125a-3p, hsa-miR-125b-5p, hsa-miR-185-3p, hsa-miR-20b-3p, hsa-miR-217-5p, hsa-miR-302a-3p, hsa-miR-302b-3p, hsa-miR-302d-3p, hsa-miR-338-3p, hsa-miR-4319, hsa-miR-762, hsa-miR-874-3p
